# HOXC11 (homeobox C11)

Organism: Homo sapiens
Source: ChEA3 tissue library, innate immunity
Content: genes co-expressed with the factor in samples of this tissue

Co-expressed genes (299):
OR5A1, RPL36P19, IGLJCOR18, IFNA1, IFNA16, AC006987.6, PMCH, IFNA21, GLYATL1P4, IFNA13, OR4D10, IFNL1, IFNB1, IFNW1, IFNA5, IFNA14, PGBD4P5, NR5A2, RP11-44N12.4, OR4D6, CTAGE6, NEXN, IFNA4, IFNWP19, IFNE,
RP11-47A17.2, TMEM267, IFNA17, FOXA1, IFNA7, GLYATL1B, IFNA10, DKK1, HMGB1P17, DBF4, PZP2P, RP11-116B13.1, FGB, IFNA6, KRT18P22, NEU4, XKRYP1, XKRYP2, GCSAML, DUX4L9, IFNA2, RP13-644M16.1, SERPINB13, RP11-428G5.1, IFNA8,
RP11-197O8.1, RP11-385J1.3, CTD-2033D24.2, POU3F1, MMP13, MBOAT4, ADGRF4, IFNWP15, IL12A, SPAG6, SCAND3P1, RP1-302G2.5, MTCO2P16, ANKRD20A17P, MED28P4, HYDIN, GPR50, RNF115, HOXB1, PUS10, BET1, RP11-360D2.1, WARS1P1, BMP4, IFIT2,
RPL23AP10, SH2D4A, PRSS59P, CRHBP, USP9YP13, SEC24A, PDX1, SNRPEP8, NSRP1P1, KLHL41, HAO1, IFNWP4, CTB-60E11.11, RP11-955H22.4, IFNL3, CEP126, RP11-419C19.1, DSC1, HARS1, IFNWP9, RP11-140C18.2, IGHVIII-5-2, FOXC1, HMGN1P34, RP11-379J13.1,
ZFPM2, OR14J1, OR4A21P, RP11-401G5.1, ARHGAP11B, IFNA22P, RP11-566K19.5, SHISA3, LINC02914, MTCO1P5, MS4A12, RP11-28O3.1, FAM166AP5, RP11-811I15.1, ERICH3, TRIM43CP, RP11-32A1.2, DUSP11, OR4K8P, TCEAL6, IVL, KCNK18, OR7H1P, AC103563.4, TSPAN13,
RP11-326A13.3, KRT8P13, IL18RAP, RP1-241P17.7, SLC6A9, GSTA7P, UBE2F-SCLY, OR9A1P, IFNWP18, CH507-236L23.5, THAP12P5, IQCB2P, OTUD4P1, SLC25A40, RP11-93K22.7, AP000343.1, TAS2R42, IFNL2, MORF4L1P7, RP11-756P10.1, RAMP2, IKZF2, HOXC9, RP11-216P16.7, THEM7P,
RP13-347D8.7, RP11-102D18.1, ATP8A2P2, OR4S1, PHOX2B, RP11-113K21.3, ARHGAP42, MAP1A, GALNT3, RP3-369A17.6, CERS6, PTGER3, TUBAL3, DLX1, PRAMEF22, CTD-2537I9.19, EIF3H, RP11-529A4.7, ANKRD36B, CLCA3P, LCE5A, BCL2L13, ANP32BP2, NDUFS5P5, SP3P,
RP11-753E22.2, ZBTB32, MYOZ2, VN1R20P, MRGPRX1, SMPX, HOMER1, NMI, RP11-355B11.1, CTD-2132H18.5, RP11-807E13.2, IFNA11P, OR52H2P, AC010492.4, LL0XNC01-116E7.4, SPRR2B, RP13-36G14.3, RP11-158I3.1, CTD-2381F24.1, SGCZ, KHK, WNT10A, RP13-539F13.2, RP11-144O23.22, RP11-308N19.5,
CTBP2P4, RPL7AP56, FGF16, RP11-28B23.1, NT5C1B-RDH14, PROKR2, OR5A2, PHB1P13, PAGE2B, TMEM131, KRT18P1, MTND3P25, KRT17P8, LGALS7, CICP22, SSTR3, KLRF2, UBE2A, CTB-83J4.3, HLA-DPA3, PIP5K1B, IGSF10, C21orf91, SIN3A, HOXC10,
OR2AS1P, PDS5A, PROK1, PLEKHG4B, CNTNAP1, MUSK, RPL3P10, SP6, LIPJ, SYNPO, ITLN2, OR14L1, PRKAR2B, BSPRY, RP11-451J24.1, SMAD3, OR7E7P, GYS1, SLC25A38P1, NGLY1, CALR3, CCDC120, RP11-420K14.1, CTD-2262B20.1, PDS5B,
TCAF2P1, MTCO3P16, OR52P1, NECTIN1, BECN1P2, GU182353.1, CCDC102A, DNAJB4, KCNQ5, BUD31P1, RP1-180M12.1, GATAD2B, HECW2, GUCY1A1, ZNF281, AKR1C7P, ZNF385C, DMD, AC009892.5, PTMAP4, AKT2, RBM26, JADE3, TARDBPP2, FGF7P1,
DPPA2P1, NONOP2, PNOC, ANKRD36, GCNT1P4, NPPC, OR11H5P, PLAAT5, ARID1B, COBL, TENT4A, IFNWP5, PSMA2P2, OTOGL, PROB1, HNRNPLL, HUWE1, RNF144B, RFX7, SNX18P12, RP11-491H9.3, IQCB1, SRBD1, MSRB3
